Organism: Bos taurus
Source: Gene Ontology annotations
Aspect: biological process
Evidence codes: ISS sequence or structural similarity

Genes annotated directly (1):
- WDR6 (WD repeat domain 6): involved in, ISS

GO term: wobble position ribose methylation
The process in which the ribose base of the nucleotide at position 34 in the anticodon of a tRNA is post-transcriptionally methylated at the 2'O position.
Identifier: GO:0002130
Parent terms: is a tRNA nucleoside ribose methylation
